RABGAP1
Homo sapiens, Harmonizome dataset Pathway Commons Protein-Protein Interactions

RAB GTPase activating protein 1.  (NCBI Entrez Gene Database, 23637)

Link: http://www.ncbi.nlm.nih.gov/gene/23637
Set type: interacting protein
Association: protein-protein associations from low-throughput or high-throughput protein-protein interaction data
Measurement: association by data aggregation

Genes (128):
- ARF6 (ARF GTPase 6)
- ATG2A (autophagy related 2A)
- ATG3 (autophagy related 3)
- ATG4B (autophagy related 4B cysteine peptidase)
- ATG7 (autophagy related 7)
- ATL3 (atlastin GTPase 3)
- BAG2 (BAG cochaperone 2)
- BAG6 (BAG cochaperone 6)
- BCAP31 (B cell receptor associated protein 31)
- CARM1 (coactivator associated arginine methyltransferase 1)
- CCDC8 (coiled-coil domain containing 8 subunit of 3M complex)
- CCT2 (chaperonin containing TCP1 subunit 2)
- CCT3 (chaperonin containing TCP1 subunit 3)
- CCT4 (chaperonin containing TCP1 subunit 4)
- CCT5 (chaperonin containing TCP1 subunit 5)
- CCT6A (chaperonin containing TCP1 subunit 6A)
- CCT7 (chaperonin containing TCP1 subunit 7)
- CCT8 (chaperonin containing TCP1 subunit 8)
- CDKN2A (cyclin dependent kinase inhibitor 2A)
- CLINT1 (clathrin interactor 1)
- COLGALT1 (collagen beta(1-O)galactosyltransferase 1)
- COPE (coat protein complex I subunit epsilon)
- COPG1 (coat protein complex I subunit gamma 1)
- COPS4 (COP9 signalosome subunit 4)
- CUL3 (cullin 3)
- CUL7 (cullin 7)
- CUL9 (cullin 9)
- DISC1 (DISC1 scaffold protein)
- DNAAF4 (dynein axonemal assembly factor 4)
- EEF2 (eukaryotic translation elongation factor 2)
- ELAVL1 (ELAV like RNA binding protein 1)
- EMC1 (ER membrane protein complex subunit 1)
- ENDOD1 (endonuclease domain containing 1)
- ERLEC1 (endoplasmic reticulum lectin 1)
- FBXW8 (F-box and WD repeat domain containing 8)
- FLOT1 (flotillin 1)
- GABARAP (GABA type A receptor-associated protein)
- GABARAPL1 (GABA type A receptor associated protein like 1)
- GABARAPL2 (GABA type A receptor associated protein like 2)
- GLG1 (golgi glycoprotein 1)
- GRB2 (growth factor receptor bound protein 2)
- GYS1 (glycogen synthase 1)
- HACD3 (3-hydroxyacyl-CoA dehydratase 3)
- HADHA (hydroxyacyl-CoA dehydrogenase trifunctional multienzyme complex subunit alpha)
- HADHB (hydroxyacyl-CoA dehydrogenase trifunctional multienzyme complex subunit beta)
- HNRNPUL1 (heterogeneous nuclear ribonucleoprotein U like 1)
- IPO5 (importin 5)
- ITGB1 (integrin subunit beta 1)
- ITGB3 (integrin subunit beta 3)
- ITGB7 (integrin subunit beta 7)
- KBTBD6 (kelch repeat and BTB domain containing 6)
- KBTBD7 (kelch repeat and BTB domain containing 7)
- KEAP1 (kelch like ECH associated protein 1)
- KIF5B (kinesin family member 5B)
- LLGL1 (LLGL scribble cell polarity complex component 1)
- LMAN1 (lectin, mannose binding 1)
- MAP1LC3A (microtubule associated protein 1 light chain 3 alpha)
- MAP1LC3B (microtubule associated protein 1 light chain 3 beta)
- MAP1LC3C (microtubule associated protein 1 light chain 3 gamma)
- MDM2 (MDM2 proto-oncogene)
- NEDD4 (NEDD4 E3 ubiquitin protein ligase)
- NEDD8 (NEDD8 ubiquitin like modifier)
- NEK9 (NIMA related kinase 9)
- NGLY1 (N-glycanase 1)
- NIPSNAP1 (nipsnap homolog 1)
- NIPSNAP2 (nipsnap homolog 2)
- NSMAF (neutral sphingomyelinase activation associated factor)
- NUDT16L1 (nudix hydrolase 16 like 1)
- OLA1 (Obg like ATPase 1)
- PGRMC1 (progesterone receptor membrane component 1)
- PHB1 (prohibitin 1)
- PHB2 (prohibitin 2)
- PIK3CG (phosphatidylinositol-4,5-bisphosphate 3-kinase catalytic subunit gamma)
- PIP4K2A (phosphatidylinositol-5-phosphate 4-kinase type 2 alpha)
- PLOD3 (procollagen-lysine,2-oxoglutarate 5-dioxygenase 3)
- PPM1G (protein phosphatase, Mg2+/Mn2+ dependent 1G)
- PRKAR1A (protein kinase cAMP-dependent type I regulatory subunit alpha)
- PRKCI (protein kinase C iota)
- PRKCSH (PRKCSH beta subunit of glucosidase II)
- PYCR3 (pyrroline-5-carboxylate reductase 3)
- RAB4A (RAB4A, member RAS oncogene family)
- RAB6A (RAB6A, member RAS oncogene family)
- RAB6B (RAB6B, member RAS oncogene family)
- RABGAP1L (RAB GTPase activating protein 1 like)
- RBX1 (ring-box 1)
- RER1 (retention in endoplasmic reticulum sorting receptor 1)
- RHOC (ras homolog family member C)
- RPL5 (ribosomal protein L5)
- SEC62 (SEC62 preprotein translocation factor)
- SEL1L (SEL1L adaptor subunit of SYVN1 ubiquitin ligase)
- SKP1 (S-phase kinase associated protein 1)
- SMG5 (SMG5 nonsense mediated mRNA decay factor)
- SMG7 (SMG7 nonsense mediated mRNA decay factor)
- SPAG5 (sperm associated antigen 5)
- SPCS2 (signal peptidase complex subunit 2)
- SPCS3 (signal peptidase complex subunit 3)
- SQSTM1 (sequestosome 1)
- STBD1 (starch binding domain 1)
- SURF4 (surfeit 4)
- TBC1D2B (TBC1 domain family member 2B)
- TCP1 (t-complex 1)
- TDRD12 (tudor domain containing 12)
- TIMM13 (translocase of inner mitochondrial membrane 13)
- TIMM8A (translocase of inner mitochondrial membrane 8A)
- TIMM8B (translocase of inner mitochondrial membrane 8 homolog B)
- TMEM160 (transmembrane protein 160)
- TMEM38B (transmembrane protein 38B)
- TP53 (tumor protein p53)
- TP53BP1 (tumor protein p53 binding protein 1)
- TRAF1 (TNF receptor associated factor 1)
- TSPAN10 (tetraspanin 10)
- TSPYL4 (TSPY like 4)
- TUBB (tubulin beta class I)
- TUBB2A (tubulin beta 2A class IIa)
- TUBB3 (tubulin beta 3 class III)
- TWIST1 (twist family bHLH transcription factor 1)
- UBA52 (ubiquitin A-52 residue ribosomal protein fusion product 1)
- UBC (ubiquitin C)
- UGGT1 (UDP-glucose glycoprotein glucosyltransferase 1)
- USP28 (ubiquitin specific peptidase 28)
- USP7 (ubiquitin specific peptidase 7)
- VAPA (VAMP associated protein A)
- VCP (valosin containing protein)
- VTI1A (vesicle transport through interaction with t-SNAREs 1A)
- WDR11 (WD repeat domain 11)
- YWHAG (tyrosine 3-monooxygenase/tryptophan 5-monooxygenase activation protein gamma)
- YWHAQ (tyrosine 3-monooxygenase/tryptophan 5-monooxygenase activation protein theta)
- YWHAZ (tyrosine 3-monooxygenase/tryptophan 5-monooxygenase activation protein zeta)
